Organism: Homo sapiens
Source: Enrichr library Orphanet Augmented 2021
Set type: genes associated with a disease
Resource: http://www.orphadata.org/

Genes (101):
- PRELP (proline and arginine rich end leucine rich repeat protein)
- SYNPO2 (synaptopodin 2)
- DDR2 (discoidin domain receptor tyrosine kinase 2)
- COL3A1 (collagen type III alpha 1 chain)
- ADAMTS5 (ADAM metallopeptidase with thrombospondin type 1 motif 5)
- ADAM33 (ADAM metallopeptidase domain 33)
- C1R (complement C1r)
- VSTM4 (V-set and transmembrane domain containing 4)
- DPT (dermatopontin)
- ACTA2 (actin alpha 2, smooth muscle)
- CDH11 (cadherin 11)
- FIBIN (fin bud initiation factor homolog)
- AEBP1 (AE binding protein 1)
- PDGFRA (platelet derived growth factor receptor alpha)
- ANGPTL2 (angiopoietin like 2)
- DOK5 (docking protein 5)
- SPARC (secreted protein acidic and cysteine rich)
- ASPN (asporin)
- FAP (fibroblast activation protein alpha)
- ANK2 (ankyrin 2)
- ADAMTS2 (ADAM metallopeptidase with thrombospondin type 1 motif 2)
- FHL5 (four and a half LIM domains 5)
- FNDC1 (fibronectin type III domain containing 1)
- DAAM2 (dishevelled associated activator of morphogenesis 2)
- SEMA5A (semaphorin 5A)
- IGFBP5 (insulin like growth factor binding protein 5)
- PCDH18 (protocadherin 18)
- LMOD1 (leiomodin 1)
- HSPB7 (heat shock protein family B (small) member 7)
- COL16A1 (collagen type XVI alpha 1 chain)
- HSPB2 (heat shock protein family B (small) member 2)
- RHOJ (ras homolog family member J)
- COL14A1 (collagen type XIV alpha 1 chain)
- RUNX1T1 (RUNX1 partner transcriptional co-repressor 1)
- FBXL7 (F-box and leucine rich repeat protein 7)
- ISLR (immunoglobulin superfamily containing leucine rich repeat)
- FGF7 (fibroblast growth factor 7)
- DKK3 (dickkopf Wnt signaling pathway inhibitor 3)
- GRIA3 (glutamate ionotropic receptor AMPA type subunit 3)
- CCN4 (cellular communication network factor 4)
- PDE1C (phosphodiesterase 1C)
- MEDAG (mesenteric estrogen dependent adipogenesis)
- DCN (decorin)
- COL6A3 (collagen type VI alpha 3 chain)
- TCEAL7 (transcription elongation factor A like 7)
- THY1 (Thy-1 cell surface antigen)
- RBMS3 (RNA binding motif single stranded interacting protein 3)
- SULF1 (sulfatase 1)
- FBN1 (fibrillin 1)
- PLPPR4 (phospholipid phosphatase related 4)
- SPARCL1 (SPARC like 1)
- SSPN (sarcospan)
- PODN (podocan)
- LDB2 (LIM domain binding 2)
- COL1A2 (collagen type I alpha 2 chain)
- PABPC5 (poly(A) binding protein cytoplasmic 5)
- MXRA5 (matrix remodeling associated 5)
- CACNA2D1 (calcium voltage-gated channel auxiliary subunit alpha2delta 1)
- PAMR1 (peptidase domain containing associated with muscle regeneration 1)
- LAMA2 (laminin subunit alpha 2)
- GALNT15 (polypeptide N-acetylgalactosaminyltransferase 15)
- C1QTNF5 (C1q and TNF related 5)
- TEK (TEK receptor tyrosine kinase)
- MRGPRF (MAS related GPR family member F)
- FMOD (fibromodulin)
- ADGRL4 (adhesion G protein-coupled receptor L4)
- SGIP1 (SH3GL interacting endocytic adaptor 1)
- POSTN (periostin)
- THBS2 (thrombospondin 2)
- FAM13C (family with sequence similarity 13 member C)
- LAMA4 (laminin subunit alpha 4)
- FGF14 (fibroblast growth factor 14)
- COL5A3 (collagen type V alpha 3 chain)
- COL15A1 (collagen type XV alpha 1 chain)
- NTM (neurotrimin)
- KIAA1755 (KIAA1755)
- CD248 (CD248 molecule)
- CRYAB (crystallin alpha B)
- RASL12 (RAS like family 12)
- COX7A1 (cytochrome c oxidase subunit 7A1)
- CXCL12 (C-X-C motif chemokine ligand 12)
- PRKG1 (protein kinase cGMP-dependent 1)
- MFAP4 (microfibril associated protein 4)
- BGN (biglycan)
- LUM (lumican)
- HSPB6 (heat shock protein family B (small) member 6)
- TMEM47 (transmembrane protein 47)
- ELN (elastin)
- ABCA8 (ATP binding cassette subfamily A member 8)
- PRRX1 (paired related homeobox 1)
- SLIT3 (slit guidance ligand 3)
- CNTN3 (contactin 3)
- PDGFRB (platelet derived growth factor receptor beta)
- RCAN2 (regulator of calcineurin 2)
- CCDC80 (coiled-coil domain containing 80)
- NFASC (neurofascin)
- CACNA1C (calcium voltage-gated channel subunit alpha1 C)
- FBLN5 (fibulin 5)
- SGCD (sarcoglycan delta)
- PDZRN3 (PDZ domain containing ring finger 3)
- C1S (complement C1s)

Gene set: Delta-sarcoglycan-related  limb-girdle muscular dystrophy R6 ORPHA:219
